Zfp607b
Mus musculus, miEAA, miRTarBase mature

microRNAs (15):
mmu-miR-105, mmu-miR-150-5p, mmu-miR-291a-3p, mmu-miR-294-3p, mmu-miR-295-3p, mmu-miR-302a-3p, mmu-miR-302b-3p, mmu-miR-302d-3p, mmu-miR-3110-5p, mmu-miR-466d-5p, mmu-miR-466i-5p, mmu-miR-466k, mmu-miR-466l-5p, mmu-miR-5125, mmu-miR-5127
